Organism: Homo sapiens
Source: Enrichr library Rare Diseases GeneRIF Gene Lists
Set type: genes associated with a disease
Resource: https://www.ncbi.nlm.nih.gov/gene/about-generif

Genes (145):
RIPK3, S100A12, SLC39A8, PHOX2B, IL27, IRGM, CDH1, XIAP, PTPN2, SPAG17, ORMDL3, MIR155, TRIM22, ZGPAT, IL15, USP25, SLC22A5, NCF4, ERBB4, MEFV, TNFSF15, TLR4, IGF1, ZMIZ1, PTPN22,
CSF2, HPRT1, CD209, CYP4F3, CD300LF, CIBAR2, MIR122, BSN, ATXN2L, SLCO3A1, STAT5B, IL10, TP53, HORMAD2, NR3C1, IL6, MIR124-1, LTF, TLR2, HSPA1L, ZBTB38, H1-3, ALPI, CRP, HMGB1,
IL18, MTHFR, PDCD1, LSAMP, CSF2RB, ZNF678, MIR21, HHIP, ARHGEF6, TGM2, IL17A, IL33, PPARG, MIR106B, CEACAM6, CYBB, ATG16L1, IL12B, CXCL9, MIR146A, MBL2, MIR320A, ITLN1, NOD2, INPP5D,
TNF, FGF23, PTGER4, F5, TGFB1, CTLA4, CD40LG, NELL1, VDR, TNFRSF1B, ALB, CUZD1, NAT1, DLG5, GUCY2C, STAT3, IHH, GDF15, ANAPC13, MYC, CDK6, IL23A, SLC15A1, NUDT15, FOXP3,
NR1I2, HNF4A, CENPW, GPR35, NKX2-3, SHANK3, IBD5, ADAM17, FADS2, GP2, EFEMP1, TNFSF11, S100A9, MLKL, IL10RA, ILRUN, IL23R, SLCO2A1, APOA1, IDO1, IL3RA, MYLK, ZNF365, IFNG, IL1B,
CEP63, FCGR1A, MIR93, ABCB1, IL10RB, F2, PER3, RAC1, DUOX2, LACC1, SLC40A1, NFKB1, SLC22A4, AGER, MMP9, ZNF649, LIN28B, TNFRSF6B, TJP1, IL1R1

Set: Pediatric Crohns disease
